dehydrodolichyl diphosphate synthase complex
Gallus gallus, Gene Ontology annotations

A protein complex which is capable of dehydrodolichyl diphosphate synthase activity.

Identifier: GO:1904423
Parent terms: is a polyprenyl diphosphate synthase complex
Aspect: cellular component
Evidence codes: IBA biological aspect of ancestor; IEA electronic annotation

Genes annotated directly (2):
- DHDDS (dehydrodolichyl diphosphate synthase subunit): part of, IBA; IEA
- NUS1 (NUS1 dehydrodolichyl diphosphate synthase subunit): part of, IEA; IBA
